Organism: Homo sapiens
Source: Gene Ontology annotations
Aspect: molecular function
Evidence codes: IDA direct assay

Genes annotated directly (2):
- MLLT3 (MLLT3 super elongation complex subunit): enables, IDA PMID:25417107
- YEATS4 (YEATS domain containing 4): enables, IDA PMID:30071723

GO term: histone H3K18ac reader activity
A histone reader that recognizes a histone H3 acetylated at lysine 18.
Identifier: GO:0140044
Parent terms: is a histone H3 reader activity
